# monoubiquitinated

Organism: Homo sapiens
Source: Harmonizome dataset GeneRIF Biological Term Annotations
Set type: biological term
Association: gene-biological term associations from literature-supported statements describing functions of genes
Measurement: association by literature curation

Genes (28):
- DDB1 (damage specific DNA binding protein 1)
- BMP7 (bone morphogenetic protein 7)
- PCNA (proliferating cell nuclear antigen)
- TSG101 (tumor susceptibility 101)
- MYSM1 (Myb like, SWIRM and MPN domains 1)
- ASB2 (ankyrin repeat and SOCS box containing 2)
- SMAD6 (SMAD family member 6)
- FANCL (FA complementation group L)
- PEX5 (peroxisomal biogenesis factor 5)
- CREM (cAMP responsive element modulator)
- DDB2 (damage specific DNA binding protein 2)
- POLH (DNA polymerase eta)
- POLI (DNA polymerase iota)
- USP9X (ubiquitin specific peptidase 9 X-linked)
- MALT1 (MALT1 paracaspase)
- UBE2D2 (ubiquitin conjugating enzyme E2 D2)
- USP3 (ubiquitin specific peptidase 3)
- CUL4A (cullin 4A)
- AUP1 (AUP1 lipid droplet regulating VLDL assembly factor)
- REV1 (REV1 DNA directed polymerase)
- FANCD2 (FA complementation group D2)
- UBE2O (ubiquitin conjugating enzyme E2 O)
- FAN1 (FANCD2 and FANCI associated nuclease 1)
- UBE2D1 (ubiquitin conjugating enzyme E2 D1)
- UBE2T (ubiquitin conjugating enzyme E2 T)
- UBC (ubiquitin C)
- FANCI (FA complementation group I)
- H2AC20 (H2A clustered histone 20)
